Organism: Homo sapiens
Source: Enrichr library GO Biological Process 2026
Set type: genes annotated to a Gene Ontology biological process
Resource: http://www.geneontology.org/

Genes (17):
- VDAC1 (voltage dependent anion channel 1)
- EIF2AK1 (eukaryotic translation initiation factor 2 alpha kinase 1)
- HTT (huntingtin)
- IRGM (immunity related GTPase M)
- FBXO7 (F-box protein 7)
- NOD2 (nucleotide binding oligomerization domain containing 2)
- PRKN (parkin RBR E3 ubiquitin protein ligase)
- UBE2A (ubiquitin conjugating enzyme E2 A)
- DELE1 (DAP3 binding cell death enhancer 1)
- STUB1 (STIP1 homology and U-box containing protein 1)
- SLC25A5 (solute carrier family 25 member 5)
- SLC25A4 (solute carrier family 25 member 4)
- CAMKK2 (calcium/calmodulin dependent protein kinase kinase 2)
- CERS1 (ceramide synthase 1)
- AMBRA1 (autophagy and beclin 1 regulator 1)
- PARK7 (Parkinsonism associated deglycase)
- VPS13D (vacuolar protein sorting 13 homolog D)

Gene list: Positive Regulation of Autophagy of Mitochondrion (GO:1903599)
